nuclear pore inner ring (GO:0044611)
Homo sapiens, miEAA, GO Annotations indirect mature

microRNAs (155):
hsa-let-7d-5p, hsa-miR-6833-5p, hsa-miR-3190-5p, hsa-miR-3929, hsa-miR-5009-5p, hsa-miR-6086, hsa-miR-4257, hsa-miR-769-5p, hsa-miR-4795-5p, hsa-miR-651-5p, hsa-miR-605-3p, hsa-let-7g-5p, hsa-miR-7977, hsa-miR-196b-5p, hsa-miR-26a-5p, hsa-miR-6811-3p, hsa-miR-4316, hsa-miR-20a-5p, hsa-miR-6790-3p, hsa-let-7e-5p, hsa-miR-5699-5p, hsa-miR-4684-5p, hsa-miR-125a-3p, hsa-miR-16-5p, hsa-miR-6500-3p,
hsa-miR-4267, hsa-miR-6847-3p, hsa-miR-766-3p, hsa-miR-215-3p, hsa-miR-764, hsa-miR-1910-3p, hsa-miR-6788-5p, hsa-miR-1227-3p, hsa-miR-887-5p, hsa-miR-3672, hsa-miR-548ai, hsa-miR-4458, hsa-miR-548ba, hsa-miR-548s, hsa-miR-548ag, hsa-miR-6884-5p, hsa-miR-1827, hsa-miR-3689a-3p, hsa-miR-4500, hsa-miR-4752, hsa-miR-4312, hsa-let-7b-5p, hsa-miR-455-3p, hsa-miR-624-5p, hsa-miR-7847-3p,
hsa-miR-3122, hsa-miR-4537, hsa-miR-4786-5p, hsa-miR-8055, hsa-miR-3680-5p, hsa-miR-3148, hsa-miR-125b-5p, hsa-miR-1294, hsa-miR-3614-5p, hsa-miR-8485, hsa-miR-450a-1-3p, hsa-let-7a-5p, hsa-miR-30c-2-3p, hsa-miR-4755-3p, hsa-let-7c-5p, hsa-miR-548c-3p, hsa-miR-10a-5p, hsa-miR-377-5p, hsa-miR-129-5p, hsa-miR-3202, hsa-miR-6511a-5p, hsa-miR-590-3p, hsa-miR-3941, hsa-miR-4775, hsa-miR-665,
hsa-miR-6864-3p, hsa-miR-9-5p, hsa-miR-219b-3p, hsa-miR-6883-5p, hsa-miR-1244, hsa-miR-100-3p, hsa-miR-7106-5p, hsa-miR-323a-3p, hsa-miR-98-5p, hsa-miR-149-3p, hsa-miR-570-5p, hsa-miR-1273h-5p, hsa-miR-6821-3p, hsa-miR-324-5p, hsa-miR-619-3p, hsa-miR-4728-5p, hsa-miR-155-5p, hsa-miR-4252, hsa-miR-5691, hsa-miR-6827-3p, hsa-miR-3689c, hsa-miR-638, hsa-miR-4677-3p, hsa-miR-6805-3p, hsa-miR-3714,
hsa-miR-30c-1-3p, hsa-miR-329-3p, hsa-miR-874-5p, hsa-miR-944, hsa-miR-6771-3p, hsa-miR-196a-5p, hsa-miR-6889-3p, hsa-let-7i-5p, hsa-miR-603, hsa-miR-362-3p, hsa-miR-7703, hsa-miR-1183, hsa-miR-6516-5p, hsa-miR-298, hsa-miR-649, hsa-miR-4536-5p, hsa-miR-6849-3p, hsa-miR-6799-5p, hsa-miR-5006-5p, hsa-miR-2467-3p, hsa-miR-31-5p, hsa-miR-6779-5p, hsa-miR-378a-5p, hsa-miR-4533, hsa-miR-93-5p,
hsa-miR-3926, hsa-miR-3934-5p, hsa-miR-6812-3p, hsa-miR-6780a-5p, hsa-let-7f-5p, hsa-miR-302f, hsa-miR-92a-3p, hsa-miR-221-3p, hsa-miR-3913-5p, hsa-miR-6773-3p, hsa-miR-4793-3p, hsa-miR-561-3p, hsa-miR-6747-3p, hsa-miR-6840-3p, hsa-miR-4738-3p, hsa-miR-3689b-3p, hsa-miR-30b-3p, hsa-miR-4649-3p, hsa-miR-6785-5p, hsa-miR-485-5p, hsa-miR-6499-3p, hsa-miR-6807-5p, hsa-miR-4478, hsa-miR-5007-5p, hsa-miR-340-3p,
hsa-miR-490-3p, hsa-miR-6513-5p, hsa-miR-4496, hsa-miR-769-3p, hsa-miR-7160-5p
